GO term: sterol biosynthetic process
Species: Schizosaccharomyces pombe
Database: Gene Ontology annotations
Description: The chemical reactions and pathways resulting in the formation of sterols, steroids with one or more hydroxyl groups and a hydrocarbon side-chain in the molecule.
Identifier: GO:0016126
Synonyms: sterol anabolism; sterol biosynthesis; sterol formation; sterol synthesis
Parent terms: is a steroid biosynthetic process; is a sterol metabolic process
Child terms with annotated genes: ergosterol biosynthetic process (26)
Aspect: biological process
Evidence codes: IBA biological aspect of ancestor; IEA electronic annotation

Genes annotated directly (1):
- ins1 (INSIG domain protein): involved in, IBA

Genes annotated directly: involved in, IEA (15):
erg28, erg4, erg11, erg31, erg25, erg7, erg2, erg24, erg5, erg32, erg26, erg27, erg1, erg6, erg9

Further genes annotated to more specific terms (10):
- cbr1 (cytochrome b5 reductase)
- ccr1 (NADPH--hemoprotein reductase)
- cyb502 (cytochrome b5)
- dap1 (cytochrome P450 regulator Dap1)
- erg10 (acetyl-CoA C-acetyltransferase Erg10)
- erg12 (mevalonate kinase Erg12)
- erg8 (phosphomevalonate kinase)
- hcs1 (3-hydroxy-3-methylglutaryl-CoA synthase)
- hmg1 (3-hydroxy-3-methylglutaryl-CoA reductase Hmg1)
- oca8 (cytochrome b5)
